microRNA set: ZNF441
Species: Homo sapiens
Database: miEAA, NPInter mature

microRNAs (8):
- hsa-miR-129-2-3p
- hsa-miR-606
- hsa-miR-625-3p
- hsa-miR-2115-3p
- hsa-miR-376c-3p
- hsa-miR-2054
- hsa-miR-493-3p
- hsa-miR-590-3p
